# negative regulation of protein kinase C signaling

Organism: Gallus gallus
Source: Gene Ontology annotations
Aspect: biological process
Evidence codes: IEA electronic annotation

Any process that decreases the frequency, rate, or extent of a series of reactions, mediated by the intracellular serine/threonine kinase protein kinase C, which occurs as a result of a single trigger reaction or compound.

Genes annotated directly (1):
- HSPB1 (heat shock protein family B (small) member 1): involved in, IEA

Identifier: GO:0090038
Parent terms: is a regulation of protein kinase C signaling; is a negative regulation of intracellular signal transduction
Regulates: negatively regulates protein kinase C signaling
